SLC2A4RG (SLC2A4 regulator)
Homo sapiens, ChEA3 tissue library, osteoblast

Content: genes co-expressed with the factor in samples of this tissue

Co-expressed genes (300):
ZNF414, RAD9A, TOR4A, SSBP4, INO80E, TBXA2R, FIZ1, HMG20B, EPN1, PPP1R35, TRABD, IER5, CRABP2, ABHD17A, PROB1, INAFM1, H1-10, TRNP1, RNASEK-C17orf49, NR2F6, CTC-260F20.3, FAM167A, CCDC85B, GNB2, PPP2R3B,
CCND3, EVA1B, C1orf35, OGFR, NOG, ETNK2, IQCJ-SCHIP1, UQCRFS1P1, FLOT1, SPSB3, ZNF579, SNCG, UBE2J2, PLCXD1, TMEM238, CTD-2576F9.1, PARP4P2, MAMSTR, MAP4K2, FBRSL1, SLX1B, TRIP10, TFAP2A, RPL3, HAUS5,
UCN2, SLC25A28, CTU1, ATP5F1D, TLE5, RNF166, DEF6, GPR4, DNM1, RAB11B, PRKD2, AGPAT2, GTPBP3, INTS11, RPSAP53, TRIR, RPL36A-HNRNPH2, BORCS8-MEF2B, CITED4, ARAP3, ZNF358, WNK4, TLNRD1, TMA16P1, FAM131A,
CLASRP, TELO2, RANBP3, RAP1GAP2, C1orf159, AC009065.1, PIGQ, HOXC12, RP11-158N24.1, GUSB, ZNF628, ZNF536, RPL26P3, TMUB1, DLL4, RTL8A, PSG6, HS3ST3A1, EIF3CL, TRIM14, CLMB, KRT85, LYL1, MAP2K7, ZNF865,
CTD-2410N18.5, TMEM39B, DMRT2, CHTF18, CTB-50L17.10, PPP5C, CSNK1D, MAP3K11, GATA2, SHFL, E2F4, RNF126, UNK, PTGIR, PBX4, NELFA, DCAF15, PEX14, AC027612.6, NHERF2, REXO1, FKBP8, UBALD1, RPL23AP97, UBE2SP1,
SCAF1, EIF4A1P4, HELZ2, RP11-159J3.1, RING1, ARID5A, HSF1, H2AX, JUND, TERT, ZDHHC12, STK24P1, DNAJC4, SIPA1, GOT2P2, HSPA9P1, SERPINB7, RP11-618P17.4, RRP7BP, RAD51L3-RFFL, ISL1, PDAP1, MED16, IER2, RP11-134F2.7,
NECAB3, BRAT1, RPL12P26, NPW, HOMER3, HSP90AA6P, MTA1, SRSF9, RP11-889L3.4, DENND10P1, PSRC1, SSTR1, TMEM216, ZNF296, LMF2, NOP56P1, ADAT3, PPP1R2C, ADCK5, MXD3, RP11-46D6.4, ATP5F1EP2, NECTIN2, SOX12, SLC35F3,
GNB5, HMGA1P1, SINHCAFP3, MTCO1P2, GOT2P3, MRPS36P1, SLC22A31, TJAP1, PSG8, SNRPEP2, HNRNPA1P26, TFPI2, ENTREP3, RPL13, SELENOO, SART1, MOSPD3, HBZP1, RPS9, ZNF580, NOP53, RP11-325O24.5, PARP1P1, RP11-64K7.1, CTSL3P,
RP11-169K16.8, WRNIP1, TRHDE, ID1, RABAC1, SCRIB, RP11-831H9.11, TRIP6, MT1B, WTAPP1, CHST14, BTBD2, SNRPGP2, ANXA2P1, RP4-612B15.2, RPSAP27, CAPN15, PRSS1, CXXC1, STAMBPL1, PSMC1P2, TONSL, RP11-457D20.1, NFKBID, SLC2A8,
RP11-461G12.2, KRT10, RP11-466J24.1, AC016739.2, TESMIN, RP11-805F19.4, RPL28, PSG10P, TOR2A, LYPD3, REN, HOXD10, CTD-2192J16.22, LRRC45, FCHO1, RSPO4, SIRPAP1, RP11-101E3.5, CST5, ZFYVE19, CDC34, CTC-360G5.8, CTD-2073O6.1, CRISP3, MTND1P35,
GRIN3B, DRD4, TMEM252, RP11-1033H12.3, ZNF444, PHF5AP1, CUL1P1, FBXL6, RPL39P5, RPSAP48, RCC2P5, KRT8P18, MRGBP, DUS1L, HOXD13, DENND1A, RP11-302M6.4, RP11-424C20.2, YBX1P6, AKR1B1P7, POTEJ, PSG5, RUSC1, BAIAP3, PSG7,
OR1A2, PPDPF, FAAP20, EIF4EP3, PRR14, RP11-146N23.1, SF3A2, NAT14, POTEE, ANTKMT, SST, PSD4, MAZ, RPSAP63, CLEC14A, ZFPM1, TRAT1, LGMNP1, CMPK2, EPOR, RPSAP17, EIF2S2P4, FZR1, TGFBR3L, RECQL4
